Set: Renal hypouricemia
Species: Homo sapiens
Database: Enrichr library Rare Diseases AutoRIF Gene Lists
Set type: genes associated with a disease
Resource: https://amp.pharm.mssm.edu/geneshot/

Genes (34):
KIT, SLC22A12, PDZK1, PAH, SLC17A1, SLC22A6, AQP2, SLC5A12, HBA1, REN, PKD1, TG, SARS1, PRKN, SLC5A8, MICC, SLC17A3, SLC22A2, IDE, UOX, ABCC2, XDH, PKD2, ABCG2, ENDOU,
SLC2A9, ACADVL, MFSD8, SRI, PSD, SRCAP, HPRT1, ABCC4, TNF
